LEFTY2 (Homo sapiens): relations recorded in curated interaction databases

LEFTY2 interacts with ACSS3 (IntAct/BioGRID) [PMID 21988832]; ACTL6A (HPRD) [PMID 12665591]; ARID1A (HPRD) [PMID 12665591]; LBX1 (HPRD) [PMID 12665591]; LEFTY1 (IntAct/BioGRID) [PMID 28514442, 33961781]; MAPK8IP2 (IntAct/BioGRID) [PMID 25814554]; MLLT1 (HPRD) [PMID 12665591]; POU5F1 (IntAct) [PMID 20505756]; SMARCB1 (HPRD) [PMID 12665591]; SMARCC1 (HPRD) [PMID 12665591]; SMARCC2 (HPRD) [PMID 12665591]; SMARCD1 (HPRD) [PMID 12665591]; SMARCD2 (HPRD) [PMID 12665591].